PRSS50
Homo sapiens, Enrichr library BioPlex 2017

Set type: proteins that physically interact with the named protein or belong to its complex
Resource: http://bioplex.hms.harvard.edu/

Genes (12):
- PRSS46P (serine protease 46, pseudogene)
- TUBB1 (tubulin beta 1 class VI)
- ZYG11B (zyg-11 family member B, cell cycle regulator)
- GPAA1 (glycosylphosphatidylinositol anchor attachment 1)
- HSPA5 (heat shock protein family A (Hsp70) member 5)
- ADAMTS1 (ADAM metallopeptidase with thrombospondin type 1 motif 1)
- PIGS (phosphatidylinositol glycan anchor biosynthesis class S)
- USP54 (ubiquitin specific peptidase 54)
- SPCS2 (signal peptidase complex subunit 2)
- FKBP14 (FKBP prolyl isomerase 14)
- ZNG1C (Zn regulated GTPase metalloprotein activator 1C)
- TUBB3 (tubulin beta 3 class III)
